Organism: Homo sapiens
Source: GTRD 20.06 (part 4 of 6)
Method: at least one ChIP-seq meta-cluster of the factor in the promoter, -1000 to +100 bp from the transcription start site

Bound genes, continued:
IL34, IL4I1, IL4R, IL5, IL5RA, IL6, IL6ST, IL6ST-DT, IL7, IL9RP4, ILF2, ILF3, ILF3-DT, ILK, ILKAP, ILRUN, ILRUN-AS1, IMMP1L, IMMP2L, IMMT, IMP3, IMP4, IMPA1, IMPA2, IMPACT,
IMPDH1, IMPDH2, INAFM1, INAVA, INCA1, INF2, ING1, ING2, ING2-DT, ING3, ING4, ING5, INGX, INHA, INHBE, INIP, INKA1, INKA2, INO80, INO80B, INO80B-WBP1, INO80C, INO80E, INPP1, INPP4A,
INPP4B, INPP5A, INPP5B, INPP5D, INPP5E, INPP5F, INPP5K, INPPL1, INSIG1, INSIG2, INSM1, INSM2, INSR, INSRR, INSYN1, INTS1, INTS10, INTS11, INTS12, INTS13, INTS14, INTS15, INTS2, INTS3, INTS4,
INTS4P1, INTS5, INTS6, INTS6-AS1, INTS6L, INTS6L-AS1, INTS8, INTS9, INVS, IP6K1, IP6K2, IP6K3, IPMK, IPO11, IPO13, IPO4, IPO5, IPO7, IPO8, IPO9-AS1, IPPK, IQCB1, IQCC, IQCH, IQCH-AS1,
IQCK, IQGAP1, IQGAP2, IQGAP3, IQSEC1, IQSEC2, IQUB, IRAG1-AS1, IRAK1, IRAK2, IRAK4, IREB2, IRF1, IRF2, IRF2-DT, IRF2BP1, IRF2BP2, IRF2BPL, IRF3, IRF5, IRF6, IRF7, IRF9, IRGQ, IRS1,
IRS2, IRS4, IRX1, IRX3, ISCA1, ISCA2, ISCU, ISG15, ISG20, ISG20L2, ISL2, ISLR, ISLR2, ISM2, ISOC1, IST1, ISY1, ISY1-RAB43, ISYNA1, ITCH, ITFG1, ITFG2-AS1, ITGA1, ITGA11, ITGA2,
ITGA2-AS1, ITGA2B, ITGA3, ITGA6, ITGA7, ITGA9-AS1, ITGAE, ITGAV, ITGB1, ITGB1-DT, ITGB1BP1, ITGB2, ITGB3, ITGB3BP, ITGB4, ITGB5, ITGB7, ITGB8, ITGB8-AS1, ITIH5, ITK, ITM2B, ITM2C, ITPA, ITPK1,
ITPKA, ITPKB, ITPKC, ITPR1, ITPR1-DT, ITPR2, ITPRID2, ITPRIP, ITPRIPL2, ITSN1, ITSN2, IVD, IVNS1ABP, IWS1, IZUMO1, IZUMO4, JADE1, JADE2, JADE3, JAG1, JAG2, JAGN1, JAK1, JAK2, JAKMIP1,
JAKMIP1-DT, JAKMIP2, JAML, JARID2, JAZF1, JCAD, JDP2, JKAMP, JMJD1C, JMJD4, JMJD6, JMJD7, JMJD7-PLA2G4B, JMJD8, JMY, JOSD1, JOSD2, JPH1, JPH2, JPT1, JPT2, JPX, JRK, JRKL, JSRP1,
JTB, JTB-DT, JUN, JUNB, JUND, JUP, KANK1, KANK2, KANK4, KANSL1, KANSL1-AS1, KANSL1L, KANSL2, KANSL3, KANTR, KARS1, KAT14, KAT2A, KAT2B, KAT5, KAT6A, KAT6B, KAT7, KAT8, KATNA1,
KATNAL2, KATNB1, KATNBL1, KATNIP, KAZALD1, KAZALD1-DT, KBTBD11, KBTBD11-AS1, KBTBD11-OT1, KBTBD2, KBTBD3, KBTBD4, KBTBD8, KC877392.1, KCMF1, KCNA2, KCNA3, KCNA4, KCNA6, KCNA6-AS1, KCNAB2, KCNB1, KCNC1, KCNC3, KCNC4,
KCNC4-DT, KCND3, KCND3-AS1, KCND3-IT1, KCNE3, KCNE4, KCNE5, KCNG3, KCNH2, KCNH3, KCNH4, KCNH6, KCNH7, KCNH8, KCNIP1-AS1, KCNIP2, KCNIP3, KCNJ10, KCNJ11, KCNJ2, KCNJ4, KCNJ5, KCNJ5-AS1, KCNJ6, KCNJ8,
KCNK10, KCNK12, KCNK13, KCNK15, KCNK2, KCNK4-CATSPERZ, KCNK5, KCNK6, KCNK7, KCNMB3, KCNMB4, KCNN1, KCNN2, KCNQ1, KCNQ1-AS1, KCNQ1DN, KCNQ1OT1, KCNQ2, KCNQ4, KCNS2, KCNS3, KCTD10, KCTD11, KCTD12, KCTD13,
KCTD14, KCTD15, KCTD16, KCTD17, KCTD18, KCTD19, KCTD2, KCTD20, KCTD21, KCTD21-AS1, KCTD3, KCTD5, KCTD6, KCTD7, KCTD8, KCTD9, KDELR1, KDELR2, KDELR3, KDF1, KDM1A, KDM1B, KDM2A, KDM2B, KDM3A,
KDM3B, KDM4A, KDM4B, KDM4D, KDM5A, KDM5B, KDM5C, KDM6A, KDM6B, KDM7A, KDM7A-DT, KDM8, KDR, KDSR, KDSR-DT, KEAP1, KGD4, KHDC1, KHDC4, KHDRBS1, KHK, KHNYN, KHSRP, KIAA0040, KIAA0232,
KIAA0319, KIAA0319L, KIAA0513, KIAA0586, KIAA0753, KIAA0930, KIAA1143, KIAA1191, KIAA1217, KIAA1328, KIAA1549, KIAA1586, KIAA1614, KIAA1671, KIAA1958, KIAA2013, KIDINS220, KIF11, KIF12, KIF13B, KIF14, KIF15, KIF16B, KIF17, KIF18A,
KIF18B, KIF19, KIF1A, KIF1B, KIF1C, KIF20A, KIF20B, KIF21A, KIF21B, KIF22, KIF23, KIF23-AS1, KIF26A, KIF26B, KIF27, KIF2A, KIF2C, KIF3A, KIF3B, KIF3C, KIF4A, KIF5A, KIF5C, KIF6, KIF9,
KIFAP3, KIFBP, KIFC1, KIFC2, KIFC3, KILH, KIN, KIRREL1, KIRREL2, KIRREL3, KIT, KITLG, KIZ, KL, KLB, KLC1, KLC2, KLC3, KLC4, KLF10, KLF11, KLF13, KLF15, KLF16, KLF2,
KLF2-DT, KLF3, KLF4, KLF5, KLF6, KLF7, KLHDC1, KLHDC10, KLHDC2, KLHDC3, KLHDC4, KLHDC8A, KLHDC8B, KLHDC9, KLHL11, KLHL12, KLHL13, KLHL17, KLHL18, KLHL2, KLHL20, KLHL21, KLHL22, KLHL24, KLHL25,
KLHL26, KLHL27, KLHL28, KLHL31, KLHL32, KLHL35, KLHL36, KLHL5, KLHL7, KLHL8, KLHL9, KLK1, KLK10, KLK13, KLK6, KLLN, KLRG1, KLRG2, KMT2A, KMT2B, KMT2C, KMT2D, KMT2E, KMT5A, KMT5AP3,
KMT5B, KMT5C, KNCN, KNOP1, KNSTRN, KNTC1, KPNA1, KPNA2, KPNA3, KPNA4, KPNA6, KPNB1, KPNB1-DT, KPTN, KRABD2, KRABD3, KRABD4, KRABD5, KRAS, KREMEN1, KREMEN2, KRI1, KRR1, KRT10, KRT15,
KRT18, KRT19, KRT7, KRT7-AS, KRT78, KRT8, KRT8P12, KRTAP5-5, KRTAP5-AS1, KRTCAP2, KRTCAP3, KRTDAP, KSR1, KSR2, KTN1, KTN1-AS1, KXD1, KYAT1, KYAT3, L1CAM, L2HGDH, L3HYPDH, L3MBTL1, L3MBTL2, LACTB,
LACTB2, LACTB2-AS1, LAD1, LAMA3, LAMA4, LAMA5, LAMA5-AS1, LAMB1, LAMB2, LAMC1, LAMC3, LAMP1, LAMP2, LAMP3, LAMTOR1, LAMTOR2, LAMTOR3, LAMTOR4, LAMTOR5, LAMTOR5-AS1, LANCL1, LANCL2, LAP3, LAPTM4A, LAPTM4B,
LARGE1, LARGE1-AS1, LARGE2, LARP1, LARP1B, LARP4, LARP4B, LARP7, LARS1, LARS2, LAS1L, LASP1, LAT2, LATS1, LATS2, LBH, LBHD1, LBR, LCA5L, LCAT, LCDR, LCIIAR, LCMT1, LCMT1-AS1, LCMT2,
LCN12, LCN8, LCOR, LCORL, LCTL, LDAF1, LDB1, LDHA, LDHB, LDHD, LDLR, LDLRAD1, LDLRAD3, LDLRAD4, LDLRAP1, LDOC1, LEF1, LEF1-AS1, LEMD1, LEMD2, LEMD3, LENG1, LENG8, LENG8-AS1, LENG9,
LEPR, LEPROT, LEPROTL1, LETM1, LFNG, LGALS1, LGALS2, LGALS3, LGALS3BP, LGALS8, LGALS8-AS1, LGALSL, LGI2, LGI4, LGMN, LGR4, LGR5, LGR6, LHB, LHFPL2, LHFPL3, LHFPL4, LHFPL5, LHFPL6, LHPP,
LHX1, LHX2, LHX3, LHX4, LHX6, LIAT1, LIF-AS1, LIF-AS2, LIFR, LIFR-AS1, LIG1, LIG3, LIG4, LIMA1, LIMD1, LIMK1, LIMK2, LIMS1, LIMS2, LIN28B, LIN28B-AS1, LIN37, LIN54, LIN7B, LIN7C,
LIN9, LINC00173, LINC00216, LINC00229, LINC00240, LINC00244, LINC00301, LINC00327, LINC00339, LINC00466, LINC00471, LINC00472, LINC00473, LINC00485, LINC00494, LINC00570, LINC00601, LINC00609, LINC00612, LINC00629, LINC00652, LINC00662, LINC00667, LINC00680, LINC00690,
LINC00838, LINC00845, LINC00856, LINC00863, LINC00869, LINC00877, LINC00881, LINC00886, LINC00896, LINC00908, LINC00910, LINC00926, LINC00933, LINC00939, LINC00954, LINC00957, LINC01003, LINC01011, LINC01012, LINC01013, LINC01089, LINC01101, LINC01109, LINC01115, LINC01116,
LINC01117, LINC01124, LINC01126, LINC01128, LINC01132, LINC01134, LINC01143, LINC01144, LINC01145, LINC01159, LINC01224, LINC01229, LINC01233, LINC01235, LINC01270, LINC01271, LINC01275, LINC01276, LINC01278, LINC01315, LINC01356, LINC01359, LINC01366, LINC01396, LINC01399,
LINC01409, LINC01431, LINC01445, LINC01451, LINC01465, LINC01484, LINC01520, LINC01547, LINC01551, LINC01558, LINC01563, LINC01569, LINC01572, LINC01586, LINC01587, LINC01600, LINC01607, LINC01623, LINC01635, LINC01664, LINC01703, LINC01708, LINC01730, LINC01750, LINC01767,
LINC01775, LINC01779, LINC01780, LINC01843, LINC01844, LINC01852, LINC01856, LINC01909, LINC01962, LINC01964, LINC01970, LINC01972, LINC01973, LINC01978, LINC01990, LINC02003, LINC02018, LINC02026, LINC02028, LINC02078, LINC02130, LINC02166, LINC02175, LINC02199, LINC02202,
LINC02210, LINC02210-CRHR1, LINC02226, LINC02249, LINC02256, LINC02259, LINC02268, LINC02282, LINC02288, LINC02323, LINC02352, LINC02356, LINC02361, LINC02363, LINC02366, LINC02391, LINC02410, LINC02453, LINC02482, LINC02525, LINC02532, LINC02569, LINC02572, LINC02577, LINC02579,
LINC02593, LINC02609, LINC02614, LINC02615, LINC02643, LINC02709, LINC02730, LINC02731, LINC02733, LINC02749, LINC02757, LINC02762, LINC02774, LINC02777, LINC02846, LINC02848, LINC02851, LINC02872, LINC02875, LINC02893, LINC02897, LINC02901, LINC02912, LINC02954, LINC02971,
LINC02980, LINC02981, LINC02985, LINC02987, LINC03008, LINC03011, LINC03014, LINC03021, LINC03036, LINC03048, LINC03050, LINC03051, LINC03053, LINC03100, LINC03143, LINC03146, LINGO1, LINGO1-AS1, LINGO1-AS2, LINS1, LIPA, LIPC-AS1, LIPG, LIPT1, LIPT2,
LIPT2-AS1, LITAF, LITATS1, LIX1L, LIX1L-AS1, LLGL1, LLGL2, LLPH, LLPH-DT, LMAN1, LMAN1L, LMAN2, LMAN2L, LMBR1, LMBR1L, LMBRD1, LMBRD2, LMCD1, LMF1, LMF2, LMLN, LMNA, LMNB1, LMNB1-DT, LMNTD2,
LMO1, LMO2, LMO4, LMTK1, LMTK2, LMX1B, LMX1B-DT, LNC-LBCS, LNCOC1, LNCTAM34A, LNP1, LNPEP, LNPK, LNX1, LNX2, LOC100129344, LOC100130612, LOC100287808, LOC100288637, LOC100289230, LOC100419318, LOC100420879, LOC100420930, LOC100421116, LOC100422399,
LOC100505942, LOC100505985, LOC100506474, LOC100507053, LOC100507250, LOC100652758, LOC100996437, LOC100996660, LOC101926907, LOC101926964, LOC101927089, LOC101927344, LOC101927495, LOC101927557, LOC101927572, LOC101927609, LOC101927687, LOC101927702, LOC101927793, LOC101927993, LOC101928053, LOC101928450, LOC101928525, LOC101928796, LOC101928965,
LOC101929270, LOC101929408, LOC101929494, LOC101929536, LOC101929566, LOC101929609, LOC101929657, LOC102723305, LOC102723324, LOC102724023, LOC102724087, LOC102724135, LOC102724159, LOC105274304, LOC105369167, LOC105369728, LOC105369885, LOC105370024, LOC105370047, LOC105370103, LOC105370532, LOC105370670, LOC105370777, LOC105370921, LOC105370941,
LOC105370969, LOC105371062, LOC105371083, LOC105371240, LOC105371430, LOC105371824, LOC105371899, LOC105372165, LOC105372253, LOC105372295, LOC105372430, LOC105372435, LOC105372480, LOC105372705, LOC105372710, LOC105372725, LOC105372988, LOC105373346, LOC105373496, LOC105373974, LOC105374796, LOC105375781, LOC105375992, LOC105376060, LOC105376892,
LOC105377134, LOC105377329, LOC105378482, LOC105378933, LOC105379109, LOC107984643, LOC107984851, LOC107984948, LOC107985532, LOC107986277, LOC112268270, LOC112268411, LOC122526780, LOC124900193, LOC124900217, LOC124900275, LOC124900316, LOC124900339, LOC124900372, LOC124900375, LOC124900399, LOC124900430, LOC124900824, LOC124901355, LOC124901405,
LOC124901582, LOC124902108, LOC124902280, LOC124902453, LOC124902723, LOC124902727, LOC124902752, LOC124902769, LOC124902940, LOC124903031, LOC124903629, LOC124903667, LOC124903670, LOC124903852, LOC124903931, LOC124903956, LOC124904048, LOC124904072, LOC124904154, LOC124904411, LOC124904522, LOC124904535, LOC124904544, LOC124904613, LOC124904634,
LOC124904642, LOC124904695, LOC124904769, LOC124904795, LOC124904890, LOC124904917, LOC124905119, LOC124905258, LOC124905271, LOC124905349, LOC124906712, LOC124906892, LOC124907725, LOC124907880, LOC124907890, LOC124908064, LOC124909425, LOC127814295, LOC284788, LOC284798, LOC388282, LOC400622, LOC442497, LOC646665, LOC730098,
LOC730668, LOH12CR2, LONP1, LONP2, LONRF1, LONRF3, LOX, LOXL1, LOXL1-AS1, LOXL2, LOXL3, LOXL4, LPAR2, LPAR3, LPAR5, LPCAT1, LPCAT2, LPCAT3, LPCAT4, LPGAT1-AS1, LPIN1, LPIN2, LPIN3, LPP, LPP-AS2,
LPXN, LRAT, LRATD1, LRATD2, LRBA, LRCH1, LRCH2, LRCH3, LRCH4, LRCOL1, LRFN3, LRFN4, LRIF1, LRIG1, LRIG2, LRIG2-DT, LRMDA, LRP1, LRP10, LRP11, LRP12, LRP2, LRP2BP, LRP3, LRP4,
LRP4-AS1, LRP5, LRP5L, LRP6, LRPAP1, LRPPRC, LRR1, LRRC1, LRRC10B, LRRC14, LRRC20, LRRC23, LRRC24, LRRC27, LRRC28, LRRC3, LRRC3-DT, LRRC32, LRRC34, LRRC36, LRRC37A3, LRRC37A5P, LRRC37B, LRRC4, LRRC40,
LRRC41, LRRC42, LRRC45, LRRC46, LRRC47, LRRC49, LRRC4B, LRRC4C, LRRC51, LRRC53, LRRC56, LRRC57, LRRC59, LRRC61, LRRC71, LRRC73, LRRC74B, LRRC75B, LRRC8A, LRRC8B, LRRC8C, LRRC8C-DT, LRRC8D, LRRC8E, LRRC9,
LRRCC1, LRRD1, LRRFIP1, LRRFIP2, LRRIQ3, LRRK1, LRRK2, LRRN1, LRRTM3, LRSAM1, LRWD1, LSG1, LSM1, LSM11, LSM12, LSM14A, LSM14B, LSM2, LSM4, LSM5, LSM7, LSM8, LSMEM1, LSP1, LSR,
LSS, LTA4H, LTAP1, LTB4R2, LTBP1, LTBP2, LTBP3, LTBP4, LTBR, LTC4S, LTK, LTO1, LTV1, LUC7L, LUC7L2, LUC7L3, LUCAT1, LURAP1, LURAP1L, LUZP1, LY6D, LY6G5C, LY6S-AS1, LYAR, LYNX1,
LYPD1, LYPD3, LYPD5, LYPD6, LYPD6B, LYPLA1, LYPLA2, LYRM1, LYRM2, LYRM4, LYRM7, LYRM9, LYSET, LYSMD1, LYSMD3, LYSMD4, LYST, LYZ, LZIC, LZTFL1, LZTR1, LZTS2, LZTS3, M6PR, MACF1,
MACIR, MACO1, MACROD1, MACROD2, MACROH2A1, MAD1L1, MAD2L1, MAD2L1BP, MAD2L2, MADCAM1, MADD, MAEA, MAF, MAF1, MAFA, MAFB, MAFF, MAFG, MAFK, MAFTRR, MAGEB18, MAGEB6, MAGED1, MAGED2, MAGEE1,
MAGEE2, MAGEF1, MAGI1, MAGI2, MAGI2-AS3, MAGI3, MAGIX, MAGOH, MAGOH-DT, MAGOHB, MAHAC, MAIP1, MAK, MAK16, MAL2, MALAT1, MALL, MALSU1, MALT1, MAMDC4, MAML1, MAML2, MAML3, MAMSTR, MAN1A1,
MAN1A2, MAN1B1, MAN1B1-DT, MAN1C1, MAN2A1, MAN2A2, MAN2B1, MAN2B2, MAN2C1, MANBA, MANBAL, MANEA, MANEA-DT, MANEAL, MANF, MANSC1, MAOA, MAOB, MAP1A, MAP1B, MAP1LC3A, MAP1LC3B, MAP1LC3B2, MAP1S, MAP2,
MAP2K1, MAP2K2, MAP2K3, MAP2K4, MAP2K5, MAP2K5-DT, MAP3K1, MAP3K10, MAP3K11, MAP3K12, MAP3K13, MAP3K14, MAP3K15, MAP3K2, MAP3K2-DT, MAP3K20, MAP3K21, MAP3K3, MAP3K4, MAP3K4-AS1, MAP3K5, MAP3K6, MAP3K7, MAP3K8, MAP3K9,
MAP3K9-DT, MAP4, MAP4K1, MAP4K2, MAP4K3, MAP4K3-DT, MAP4K4, MAP4K5, MAP6, MAP7D1, MAP7D3, MAPDA, MAPK1, MAPK10, MAPK11, MAPK12, MAPK14, MAPK15, MAPK1IP1L, MAPK3, MAPK4, MAPK6, MAPK6-DT, MAPK7, MAPK8,
MAPK8IP1, MAPK8IP2, MAPK8IP3, MAPK9, MAPK9-DT, MAPKAPK2, MAPKAPK3, MAPKBP1, MAPRE1, MAPRE2, MAPRE3, MAPT, MAPT-IT1, MARCHF10, MARCHF10-DT, MARCHF2, MARCHF3, MARCHF4, MARCHF5, MARCHF6, MARCHF6-DT, MARCHF7, MARCHF8, MARCHF9, MARCKS,
MARCKSL1, MARF1, MARK1, MARK2, MARK2P19, MARK4, MARS1, MARS2, MARVELD1, MARVELD2, MARVELD3, MAST1, MAST2, MAST4, MASTL, MAT1A, MAT2A, MAT2B, MATCAP1, MATCAP2, MATN1, MATN1-AS1, MATN2, MATN3, MATR3,
MAVS, MAX, MAZ, MB, MBD1, MBD2, MBD3, MBD3L1, MBD4, MBD5, MBD6, MBIP, MBL1P, MBLAC2, MBNL1, MBNL2, MBNL3, MBOAT1, MBOAT2, MBOAT7, MBP, MBTD1, MBTPS1, MBTPS2, MC5R,
MCAM, MCAT, MCC, MCCC1, MCCC2, MCEE, MCF2L, MCF2L2, MCFD2, MCL1, MCM10, MCM3, MCM3AP, MCM3AP-AS1, MCM4, MCM5, MCM6, MCM7, MCM8, MCM8-AS1, MCM9, MCMBP, MCMDC2, MCOLN1, MCOLN2,
MCOLN3, MCPH1, MCPH1-DT, MCRIP1, MCRIP2, MCRS1, MCTP1, MCTS1, MCU, MCUB, MCUR1, MDC1, MDFI, MDFIC, MDGA1, MDH1, MDH1B, MDK, MDM2, MDM4, MDN1, MDP1, ME1, ME2, ME3,
MEA1, MEAF6, MEAK7, MECOM, MECP2, MECR, MED1, MED10, MED12, MED12L, MED13L, MED14, MED15, MED15P9, MED16, MED17, MED18, MED20, MED21, MED22, MED23, MED24, MED25, MED26, MED27,
MED28, MED28-DT, MED29, MED30, MED31, MED4, MED6, MED7, MED8, MEF2A, MEF2C, MEF2D, MEG3, MEGF10, MEGF11, MEGF6, MEGF8, MEIG1, MEIS1, MEIS2, MEIS3, MELK, MELTF, MELTF-AS1, MEMO1,
MEMO1P4, MEN1, MEOX2, MEPCE, MERTK, MESD, MEST, MESTIT1, MET, METAP1, METAP1D, METAP2, Metazoa_SRP, METRN, METRNL, METTL1, METTL13, METTL14, METTL14-DT, METTL15, METTL16, METTL17, METTL18, METTL21A, METTL22,
METTL23, METTL25, METTL25B, METTL26, METTL27, METTL2A, METTL2B, METTL3, METTL5, METTL6, METTL8, METTL9, MEX3A, MEX3B, MEX3C, MEX3D, MFAP1, MFAP3, MFAP4, MFF, MFF-DT, MFGE8, MFN1, MFN2, MFNG,
MFSD1, MFSD11, MFSD12, MFSD2A, MFSD6, MFSD8, MGA, MGARP, MGAT1, MGAT2, MGAT4A, MGAT4B, MGAT5, MGC16275, MGLL, MGME1, MGRN1, MGST1, MGST2, MGST3, MHENCR, MIA3, MIAT, MIATNB, MIB1,
MIB2, MICA, MICAL1, MICAL2, MICAL3, MICALL1, MICALL2, MICB, MICOS10, MICOS10-DT, MICOS13, MICU1, MICU2, MICU3, MID1, MID2, MIDEAS, MIDN, MIEF1, MIEF2, MIEN1, MIER1, MIER2, MIF, MIF4GD,
MIF4GD-DT, MIGA1, MIGA2, MIIP, MILIP, MIMS1, MIMS2, MIMT1, MINCR, MINDY1, MINDY2, MINDY2-DT, MINDY4, MINK1, MINPP1, MIOS, MIPEP, MIPEPP3, MIR100HG, MIR1180, MIR1208, MIR1224, MIR1225, MIR125B1, MIR125B2,
MIR1260B, MIR1289-1, MIR1302-3, MIR132, MIR137HG, MIR145, MIR148A, MIR153-1, MIR1538, MIR17HG, MIR191, MIR1915, MIR1915HG, MIR193BHG, MIR194-2HG, MIR199B, MIR203A, MIR210, MIR210HG, MIR212, MIR219A1, MIR219A2HG, MIR22HG, MIR301B, MIR30A,
MIR30B, MIR3124, MIR3142HG, MIR3143, MIR3146, MIR3147, MIR3147HG, MIR3153, MIR3154, MIR3155A, MIR3161, MIR3178, MIR3180-4, MIR3180-5, MIR3181, MIR3188, MIR3189, MIR3190, MIR3195, MIR3197, MIR320A, MIR338, MIR33A, MIR346, MIR34AHG,
MIR3613, MIR3659HG, MIR3663, MIR3665, MIR3677, MIR3678, MIR3681HG, MIR378D2HG, MIR3912, MIR3913-1, MIR3928, MIR3934, MIR3936HG, MIR3939, MIR425, MIR4258, MIR4259, MIR4285, MIR4309, MIR4311, MIR4314, MIR4322, MIR4425, MIR4449, MIR4453HG,
MIR4458HG, MIR4470, MIR4479, MIR4488, MIR4492, MIR449C, MIR4500HG, MIR4512, MIR4513, MIR4515, MIR4519, MIR4520-2, MIR4521, MIR4522, MIR4530, MIR4632, MIR4638, MIR4665, MIR4669, MIR4672, MIR4673, MIR4674, MIR4710, MIR4726, MIR4727,
MIR4733, MIR4733HG, MIR4734, MIR4739, MIR4754, MIR4757, MIR4783, MIR4790, MIR4799, MIR5091, MIR5093, MIR5188, MIR5189, MIR548AL, MIR548AU, MIR548AW, MIR548H2, MIR5588, MIR5684, MIR5695, MIR5696, MIR5707, MIR5708, MIR574, MIR596,
MIR6080, MIR6081, MIR6089, MIR6090, MIR616, MIR618, MIR635, MIR638, MIR6771, MIR6781, MIR6790, MIR6892, MIR7-3, MIR7-3HG, MIR7155, MIR760, MIR762, MIR762HG, MIR770, MIR7845, MIR7848, MIR8059, MIR8078, MIR9-1HG, MIR9-3HG,
MIR933, MIR99AHG, MIRLET7I, MIRLET7IHG, MIS12, MIS18A, MIS18BP1, MISFA, MISO1, MISP3, MITD1, MIX23, MKI67, MKKS, MKLN1, MKLN1-AS, MKNK1, MKNK2, MKRN1, MKRN2, MKRN3, MLC1, MLEC, MLF1, MLF1-DT,
MLF2, MLH1, MLH3, MLLT1, MLLT10, MLLT3, MLLT6, MLPH, MLST8, MLX, MLXIP, MLXIPL, MLYCD, MMAB, MMACHC, MMD, MMEL1, MMGT1, MMP11, MMP15, MMP16, MMP17, MMP2, MMP24OS, MMP28,
MMRN2, MMS19, MMS22L, MMUT, MNAT1, MND1, MNMIP1, MNS1, MNT, MNX1, MOAP1, MOB1A, MOB1B, MOB3A, MOB3B, MOB3C, MOB4, MOCOS, MOCS1, MOCS2, MOCS2-DT, MOGAT1, MOGS, MOK, MON1A,
MON2, MORC2, MORC3, MORC4, MORF4L1, MORF4L2, MORN1, MORN3, MORN4, MORN5, MOSPD1, MOSPD2, MOSPD3, MOV10, MOV10L1, MOXD1, MPC1, MPC2, MPDZ, MPG, MPHOSPH10, MPHOSPH10P1, MPHOSPH6, MPHOSPH8, MPHOSPH9,
MPI, MPIG6B, MPLKIP, MPND, MPP1, MPP2, MPP3, MPPE1, MPPED2, MPRIP, MPST, MPV17, MPV17L, MPV17L2, MPZL1, MRAP, MRAS, MRC2, MREG, MRFAP1, MRGBP, MRGPRG-AS1, MRI1, MRM1, MRM2,
MRM3, MRNIP, MRNIP-DT, MRO, MROH1, MROH2A, MROH6, MROH8, MRPL1, MRPL10, MRPL11, MRPL12, MRPL13, MRPL14, MRPL15, MRPL16, MRPL17, MRPL18, MRPL19, MRPL2, MRPL20, MRPL21, MRPL22, MRPL24, MRPL27,
MRPL28, MRPL3, MRPL30, MRPL32, MRPL33, MRPL34, MRPL35, MRPL36, MRPL38, MRPL39, MRPL4, MRPL40, MRPL41, MRPL43, MRPL44, MRPL45, MRPL46, MRPL47, MRPL48, MRPL50, MRPL51, MRPL52, MRPL53, MRPL55, MRPL57,
MRPL58, MRPL9, MRPS10, MRPS12, MRPS14, MRPS15, MRPS16, MRPS17, MRPS18A, MRPS18B, MRPS18C, MRPS2, MRPS22, MRPS23, MRPS24, MRPS25, MRPS26, MRPS27, MRPS28, MRPS30, MRPS30-DT, MRPS31, MRPS31P5, MRPS33, MRPS34,
MRPS35, MRPS5, MRPS6, MRPS7, MRPS9, MRRF, MRS2, MRTFA, MRTFB, MRTO4, MSANTD2, MSANTD2-AS1, MSANTD3, MSANTD4, MSH2, MSH3, MSH5, MSH5-SAPCD1, MSH6, MSI2, MSL1, MSL2, MSL3, MSLNL, MSMO1,
MSMP, MSN, MSRA, MSRB1, MSRB2, MST1, MSTO1, MSX1, MT-TP, MT1E, MT1F, MT1G, MT1M, MT1X, MT2A, MT3, MTA1, MTA1-DT, MTA2, MTA3, MTAP, MTARC1, MTARC2, MTBP, MTCH1,
MTCH2, MTCL1, MTCL2, MTCL3, MTCO3P12, MTCP1, MTCYBP24, MTDH, MTERF1, MTERF2, MTERF3, MTERF4, MTF2, MTFMT, MTFP1, MTFR1, MTFR1L, MTG1, MTG2, MTHFD1, MTHFD1L, MTHFD2, MTHFD2L, MTHFR, MTHFS,
MTHFSD, MTIF2, MTIF3, MTLN, MTM1, MTMR10, MTMR11, MTMR12, MTMR14, MTMR2, MTMR3, MTMR4, MTMR7, MTMR9, MTMR9LP, MTNAP1, MTOR, MTPAP, MTPN, MTR, MTRES1, MTRES1P1, MTRF1, MTRF1L, MTRFR,
MTRR, MTSS1, MTSS2, MTTP, MTUS1, MTUS1-DT, MTUS2, MTX1, MTX2, MTX3, MUC1, MUC12, MUC12-AS1, MUC3A, MUL1, MUS81, MUTYH, MVD, MVK, MVP, MX1, MXD1, MXD3, MXD4, MXI1,
MXRA7, MYADM, MYB, MYBBP1A, MYBL1, MYBL2, MYBPC2, MYBPHL, MYC, MYCBP, MYCBP2, MYCBP2-AS1, MYCBPAP, MYCL, MYCN, MYCNUT, MYD88, MYDGF, MYEOV, MYG1, MYH10, MYH11, MYH14, MYH9, MYH9-DT,
MYL10, MYL11, MYL12-AS1, MYL12A, MYL12B, MYL5, MYL6, MYL6B, MYL6B-AS1, MYL9, MYLIP, MYLK, MYLK2, MYNN, MYO10, MYO15A, MYO15B, MYO18A, MYO19, MYO1B, MYO1C, MYO1D, MYO3A, MYO3B-AS1, MYO5A,
MYO5B, MYO6, MYO7A, MYO7B, MYO9A, MYO9B, MYOCD, MYOF, MYOM3, MYORG, MYPOP, MYRF, MYRIP, MYZAP, MZF1, MZT1, MZT2A, MZT2B, N4BP1, N4BP2, N4BP2L1, N4BP2L2, N4BP3, NAA10, NAA15,
NAA16, NAA20, NAA30, NAA35, NAA38, NAA40, NAA50, NAA60, NAA80, NAAA, NAB1, NAB2, NABP1, NABP2, NACA, NACAD, NACC1, NACC2, NADK, NADK2, NADSYN1, NAE1, NAF1, NAGA, NAGK,
NAGLU, NAGPA, NAIF1, NALT1, NAMPT, NAMPT-AS1, NANOS1, NANP, NANS, NAP1L1, NAP1L3, NAP1L4, NAPA, NAPB, NAPEPLD, NAPG, NARF, NARF-AS2, NARS1, NARS2, NASP, NAT10, NAT14, NAT16, NAT9,
NAV2, NAXE, NBAS, NBDY, NBEA, NBEAL1, NBEAL2, NBN, NBPF1, NBPF11, NBPF12, NBPF14, NBPF15, NBPF19, NBPF25P, NBPF26, NBPF3, NBPF9, NBR1, NCALD, NCAM1, NCAM1-AS2, NCAM2, NCAPD2, NCAPD3,
NCAPG, NCAPG2, NCAPH, NCAPH2, NCBP1, NCBP2L, NCBP3, NCCRP1, NCDN, NCEH1, NCK1, NCK1-DT, NCK2, NCKAP1, NCKAP5, NCKAP5L, NCKIPSD, NCMAP, NCOA1, NCOA2, NCOA3, NCOA4, NCOA5, NCOA6, NCOA7,
NCOR1, NCOR2, NCR3LG1, NCS1, NCSTN, NDC1, NDE1, NDEL1, NDFIP1, NDFIP2, NDFIP2-AS1, NDOR1, NDP, NDRG1, NDRG2, NDRG3, NDRG4, NDST1, NDST2, NDUFA10, NDUFA11, NDUFA12, NDUFA2, NDUFA5, NDUFA6,
NDUFA6-DT, NDUFA7, NDUFA8, NDUFA9, NDUFAB1, NDUFAF1, NDUFAF3, NDUFAF4, NDUFAF5, NDUFAF6, NDUFAF7, NDUFB10, NDUFB11, NDUFB2, NDUFB2-AS1, NDUFB3, NDUFB5, NDUFB7, NDUFB8, NDUFB9, NDUFC1, NDUFC2, NDUFC2-KCTD14, NDUFS1, NDUFS2,
NDUFS3, NDUFS4, NDUFS5, NDUFS6, NDUFS7, NDUFS8, NDUFV1, NDUFV1-DT, NDUFV2, NDUFV2-AS1, NDUFV3, NEAT1, NECAB2, NECAB3, NECAP1, NECAP2, NECTIN1, NECTIN2, NECTIN3, NEDD1, NEDD4, NEDD4L, NEDD8, NEDD8-MDP1, NEDD9,
NEFH, NEGR1, NEIL1, NEIL2, NEIL3, NEK1, NEK11, NEK2, NEK2-DT, NEK3, NEK4, NEK5, NEK6, NEK7, NEK8, NELFA, NELFB, NELFCD, NELFE, NELL2, NEMP1, NEMP2, NEMP2-DT, NENF, NEO1,
NEPRO-AS1, NES, NET1, NEU3, NEU4, NEUID, NEURL1, NEURL1B, NEURL2, NEURL3, NEURL4, NEUROD1, NEUROD4, NEUROG1, NEXN, NF1, NFASC, NFAT5, NFATC1, NFATC2, NFATC2IP, NFATC3, NFATC4, NFE2, NFE2L1,
NFE2L1-DT, NFE2L2, NFE2L3, NFIA, NFIA-AS1, NFIB, NFIB-AS1, NFIC, NFIX, NFKB2, NFKBIA, NFKBIB, NFKBID, NFKBIE, NFKBIL1, NFKBIZ, NFRKB, NFS1, NFX1, NFXL1, NFYA, NFYB, NFYC, NGEF, NGFR,
NGLY1, NGRN, NHEJ1, NHERF1, NHERF2, NHLRC1, NHLRC2, NHLRC3, NHP2, NHSL1, NHSL3, NIBAN2, NIBAN3, NICN1, NICOL1, NID1, NID2, NIF3L1, NIFK, NIFK-AS1, NIM1K, NIN, NINJ1, NINL, NIP7,
NIPA1, NIPA2, NIPAL1, NIPAL2, NIPAL3, NIPBL, NIPSNAP1, NIPSNAP2, NISCH, NIT1, NIT2, NKAIN1, NKAIN3, NKAIN4, NKAP, NKAPD1, NKAPP1, NKD1, NKD2, NKILA, NKIRAS1, NKIRAS2, NKPD1, NKRF, NKTR,
NKX2-1, NKX2-2, NKX2-3, NKX2-5, NKX3-2, NLE1, NLGN1, NLGN2, NLGN3, NLGN4Y, NLK, NLN, NLRC4, NLRC5, NLRP1, NLRP14, NLRX1, NMBR, NMD3, NME1, NME1-NME2, NME2, NME3, NME4, NME6,
NME7, NME9, NMNAT1, NMNAT3, NMRAL1, NMRK1, NMT1, NMT2, NMU, NMUR1, NNT, NOA1, NOAZFP, NOB1, NOC2L, NOC2LP1, NOC3L, NOC4L, NOD2, NODAL, NOG, NOL10, NOL11, NOL12, NOL3,
NOL4L, NOL4L-AS1, NOL6, NOL7, NOL8, NOL9, NOLC1, NOM1, NOMO1, NOMO2, NOMO3, NONO, NOP10, NOP14, NOP16, NOP2, NOP53, NOP56, NOP58, NOP9, NOPCHAP1, NORAD, NOS1AP, NOSIP, NOTCH1,
NOTCH2, NOTCH2NLA, NOTCH3, NOTUM, NOVA1, NOVA1-DT, NOVA2, NOX5, NOXA1, NOXO1, NPAS1, NPAS3, NPAT, NPC1, NPC2, NPDC1, NPEPPS, NPFFR1, NPHP1, NPHP3, NPHP3-ACAD11, NPHP4, NPHS1, NPIPB2, NPLOC4,
NPM1, NPM3, NPPB, NPRL2, NPTN, NPTX2, NPTXR, NPW, NQO1, NQO1-DT, NQO2, NQO2-AS1, NR0B2, NR1D1, NR1D2, NR1H2, NR1H3, NR2C2, NR2C2AP, NR2F1, NR2F1-AS1, NR2F2, NR2F6, NR3C1, NR3C2,
NR4A1, NR4A2, NR4A3, NR6A1, NRARP, NRAS, NRAV, NRBF2, NRBP1, NRBP2, NRCAM, NRDC, NRDE2, NREP, NRF1, NRG1, NRG2, NRG4, NRGN, NRIP1, NRIP3, NRIP3-DT, NRL, NRM, NRN1,
NRN1L, NRP1, NRP2, NRSN1, NRSN2, NRSN2-AS1, NRXN1, NRXN2, NSA2, NSD1, NSD2, NSD3, NSDHL, NSFL1C, NSG1, NSG2, NSL1, NSMCE1, NSMCE1-DT, NSMCE4A, NSMF, NSRP1, NSUN2, NSUN3, NSUN4,
NSUN5, NSUN6, NSUN7, NT5C, NT5C1A, NT5C2, NT5C3A, NT5C3B, NT5DC1, NT5DC2, NT5DC3, NT5E, NT5M, NTAN1, NTAQ1, NTHL1, NTM, NTMT1, NTN1, NTNG2, NTPCR, NTRK1, NTRK2, NTSR1, NTSR2,
NUAK2, NUB1, NUBP1, NUBP2, NUCB1, NUCB2, NUCKS1, NUCLEOLIN, NUDCD1, NUDCD2, NUDCD3, NUDT1, NUDT10, NUDT14, NUDT16, NUDT16-DT, NUDT16L1, NUDT17, NUDT18, NUDT19, NUDT2, NUDT22, NUDT3, NUDT4, NUDT5,
NUDT6, NUDT7, NUDT8, NUDT9, NUF2, NUFIP1, NUFIP2, NUMA1, NUMBL, NUP107, NUP133, NUP153, NUP155, NUP160, NUP188, NUP205, NUP210, NUP214, NUP37, NUP42, NUP43, NUP50, NUP50-DT, NUP54, NUP58,
NUP62, NUP62CL, NUP88, NUP93, NUP93-DT, NUP98, NUS1, NUSAP1, NUTF2, NUTM1, NUTM2A-AS1, NVL, NXF1, NXN, NXNL2, NXPE3, NXPH1, NXPH3, NXPH4, NXT1, NXT2, NYAP1, NYNRIN, OAF, OARD1,
OAS3, OASL, OAT, OAZ1, OAZ2, OAZ3, OBI1-AS1, OBSCN-AS1, OBSL1, OCA2, OCEL1, OCIAD1, OCIAD2, OCLN, OCRL, ODAD1, ODAD3, ODC1, ODF2, ODF2L, ODR4, OFD1, OGDH, OGDHL, OGFOD2,
OGFOD3, OGFR, OGFR-AS1, OGFRL1, OGG1, OGT, OIP5, OIP5-AS1, OLA1, OLFM1, OLFM2, OLFM3, OLFML2B, OLIG1, OLIG2, OLMALINC, OMA1, ONECUT1, ONECUT2, OPA1, OPA3, OPLAH, OPN3, OPRL1, OPRM1

Factor: KLF9 (KLF transcription factor 9)
